PCGF2
Homo sapiens, miEAA, TransmiR Transcription factors precursor

microRNAs (10):
hsa-mir-219b, hsa-mir-3666, hsa-mir-219a-2, hsa-mir-6814, hsa-mir-3648-2, hsa-mir-10396a, hsa-mir-615, hsa-mir-4477b, hsa-mir-205, hsa-mir-6068
